Atrial natriuretic peptide receptor A (NPR1)
Therapeutic Target Database, successful target

Gene: NPR1
Synonyms: NPR1; NPR-A; GC-A; Atrial natriuretic peptide A-type receptor; ANPRA; ANP-A
Class: Phosphorus-oxygen lyase
EC number: EC 4.6.1.2
Function: Receptor for the atrial natriuretic peptide NPPA/ANP and the brain natriuretic peptide NPPB/BNP which are potent vasoactive hormones playing a key role in cardiovascular homeostasis. Has guanylate cyclase activity upon binding of the ligand.

Drugs by highest clinical status
Approved: Nesiritide (binder)
Phase 3: Ularitide (modulator)
Phase 2: Ataciguat (activator); Cenderitide (agonist); PL-3994 (agonist)
